# endocytic iron import into cell

Organism: Xenopus tropicalis
Source: Gene Ontology annotations
Aspect: biological process
Evidence codes: IBA biological aspect of ancestor

Uptake of iron into a cell via binding to an extracellular receptor, which is internalized by endocytosis.

Genes annotated directly (1):
- tfr2 (transferrin receptor 2): involved in, IBA

Identifier: GO:0140298
Synonyms: iron import into cell by endocytosis
Parent terms: is a receptor-mediated endocytosis; is a iron import into cell
